Organism: Homo sapiens
Source: GeneSigDB
Tissue: Leukemia
Study organism: Human
Platform: affy_HG-U95Av2
Source paper: PMID 16341039, TableS11

Genes (242):
DCTN2, CRHR1, IGLL5, SPHAR, RPL11, SNORD58A, HPX, UGP2, CFI, SACS, EIF3J, F5, SEC62, CCNG1, ZKSCAN5, SS18L1, TULP3, CREB1, R3HDM2, NPR2, CD69, NR4A3, ITGA7, PTPN21, TOR1A,
ARK2N, VAT1, CCDC6, CNTF, MPPE1, S100A2, CDH2, CDH16, PPT2, DDR1, PLIN2, SCN8A, TRIO, GPC4, CD2AP, RHOG, CLDN18, BST2, ALDH3A2, HNRNPDL, RGL2, CYB5A, SEC24A, HP, AC005962.1,
DUSP1, EPB41, ETV6, SLC35G6, 5S_RRNA, RFNG, HNF1B, IZUMO4, RAD54L, ACOX1, RPS21, EFEMP1, H4C3, NLGN1, GNAT1, AC008810.1, FMNL1, HNRNPAB, ATP5F1D, BARD1, NPAS3, SEC22B, MALL, RETSAT, OPCML,
CD55, SLC25A11, MCC, DDX17, TNF, MRPL28, PPP2R2A, HNMT, TRAF3IP3, Y_RNA, BTN3A3, HSD11B2, FETUB, GAS2, USH2A, CDK8, PAWR, TREX1, PRIM2, KNTC1, FBXO21, TNPO3, H4C15, MYL1, ADRA1A,
DNAJA2, COX8A, AGPAT2, PPP1R26, VWF, HNF4A, MYB, CTDNEP1, METAP1, PSTPIP1, CHPF, CFP, KLRC1, ZFP36L2, DDX51, DOCK3, S100A13, S100A5, PCDH9, RALA, RFC1, UGT2B15, EHBP1, TMEM187, LPCAT1,
CEBPZ, CXCR1, DEFA3, PADI2, MARF1, ENTPD4, GABRB1, SRSF6, CLPP, PAN2, TRIP12, HSPA5, CCNG2, EIF3I, MELTF, VDR, HLA-DQB1, DHRS2, PFKFB2, ELF2, SLC25A6, CKAP5, FRMPD4, PPP1R16B, RPS27A,
COX7A1, FLNA, PAX5, FMO6P, PKD2, ZNF391, PSMA6, ZNF7, CD63, BAK1, FZR1, EFNA2, GNL1, FSCN2, AHNAK2, CSF3R, DAO, D87015.1, ARID3A, FGB, TBC1D5, HNRNPH2, TOMM34, IGFBP2, NR2C1,
VPS52, SRP54, NKTR, CFLAR, PREP, MEIS2, ZFYVE26, CCL5, ATP6AP2, EIF3M, HTR2C, CD44, MAP2K5, ANXA4, RGS16, PGK1, SGPL1, SRSF8, CCND1, RP5-886K2.3, LEFTY2, PCBP1, SNORD54, SSBP1, PIM2,
NPTX2, SEC11A, NIPBL, SDK1, SEMA6C, KDELR3, PTGER4, EPHA1, NR2F1, RPL4, BEAN1, SLC10A1, UBE2D1, ANXA1, KRT16, BTF3P12, PSMB5, FKBP2, VENTXP7, RGS3, RXRB, NKX2-5, COA1, ADGRL2, NSA2,
TNFRSF10B, AIM2, MPST, AKAP17A, DEGS1, CLTB, EEF1E1, LSM12, MAP2K1, SEC23IP, ATP1B2, WFS1, PCBP2, WAPL, ATF6B, AGPS, RERE

Signature: Leukemia_Bogni06_256genes
Supplementary Table S11: Candidate genes associated with t-ML development among the 267 B- or T-lineage patients. We found 68 probes in common using a cumulative incidence regression model and a Cox regression model (??= 0.01). Probeset: probe set name. Description: Gene annotations for the human U95A chip  available at http://hcapps2.web.stjude.org/hcnetdat/affy/u95Av2.php Relative expression of the probe set in those who did develop t-ML compared to those who did not. P-value for the chi-square test
